polyhydramnios
Homo sapiens, Harmonizome dataset HPO Gene-Disease Associations

A placenta disease that is characterized by an excess of amniotic fluid in the amniotic sac. (Human Disease Ontology, DOID_8488)

Link: http://compbio.charite.de/hpoweb/showterm?id=HP:0001561
Set type: phenotype
Association: gene-phenotype associations by mapping disease genes to disease phenotypes
Measurement: association by data aggregation

Genes (100):
ACTA1 ACTG2 ALPL AMER1 ASCL1 ASXL1 B3GLCT BRAF BSND BUB1 BUB1B BUB3 CD96 CEP57 CHD7 CHRNA1 CHRND CHRNG CLCNKA CLCNKB CNTN1 COL2A1 CREBBP DHCR7 DIS3L2
DMPK DNM2 DOK7 DYNC2I1 DYNC2I2 EBP ERBB3 ESCO2 FANCB FGFR3 FIG4 FLNB FLVCR2 FOXE1 FOXF1 GBA1 GBE1 GLE1 GPC3 GPC4 HBA1 HBA2 HIC1 HOXD13 HRAS
HSD17B4 HSPG2 HYLS1 IBA57 INPPL1 ITGA6 ITGB4 KAT6B KCNJ1 KIF7 LBR LMNA MAFB MTM1 MYCN MYH3 NEB NPHP3 OTX2 PAFAH1B1 PHGDH PHOX2B PIGN PLEC PRRX1
PSAT1 PTH1R RAPSN RET RIT1 RYR1 SEMA3E SETBP1 SKIC3 SLC12A1 SLC26A2 SLC26A3 SLC35D1 SOX17 SOX9 SPINT2 STRADA TMCO1 TRIP11 TSEN54 TTC7A VTI1A WNT3 YWHAE ZMPSTE24
